Floating-Harbor syndrome
Homo sapiens, Enrichr library Rare Diseases AutoRIF ARCHS4 Predictions

Set type: genes associated with a disease
Resource: https://amp.pharm.mssm.edu/geneshot/

Genes (200):
CDC42BPB, SUPT6H, SREBF2, TRRAP, YLPM1, PRPF8, SKI, TPCN1, STRN4, DNM2, SEPTIN9, MED13L, LRP1, BAZ2A, RAPGEF1, TMEM127, PPP1R12C, RERE, PPP1R9B, SELENON, SETD1B, PNPLA6, PICALM, PLXNB2, TTYH3,
ERF, ZC3H7B, ARAP1, SLC12A4, RP11-958N24.1, KDM5C, SYMPK, DVL3, DDX17, TAOK2, BCL9L, SH3PXD2A, PRRC2B, RPTOR, NUMA1, WDFY3, SBF1, NFIC, ABL1, HERC2, AP3D1, DENND4B, MTSS2, SBNO2, KDM4B,
ARAP3, CABIN1, MCM3AP, HNRNPUL2, HTT, CIC, GTF3C1, SIN3B, TNK2, KMT2B, PTPN23, WNK1, GAK, DIDO1, CNOT12, ULK1, NOTCH2, KMT2D, INPPL1, PKD1P6, TBC1D9B, ZNF865, PLEKHM2, ATXN7L3, MPRIP,
ATXN2L, SAMD4B, HUWE1, NFE2L1, MAPK8IP3, DAB2IP, SYNGAP1, MICAL3, ANAPC2, TCF20, ZMIZ2, REXO1, MYO9B, KDM2A, CPSF7, FBRS, MTCL2, SEC16A, NEURL4, HECTD4, SF1, INF2, ADGRL1, LARP1, PBX2,
MEGF8, IGF2R, IQSEC1, BLTP2, RP11-1212A22.1, PRRC2A, UPF1, BAG6, GPR107, DOT1L, GAA, ACIN1, LENG8, ZMIZ1, MLLT6, CHD3, POLR2A, DYNC1H1, MINK1, SETD1A, SPTAN1, DENND5A, ARHGEF17, CLCN7, ATN1,
NPIPA1, ARHGAP35, PCNX3, NOP9, ZNF592, EHBP1L1, SP1, ANKRD52, ZSWIM8, TFE3, KDM3B, MAML1, NCOR2, ABR, PIP5K1C, EP400, PI4KA, CLPTM1, CAMTA2, ZNF710, GNAI2, FURIN, MED25, CREBBP, SNRNP70,
TSC2, FAM168A, MYH9, ARHGEF2, ANKRD11, HCFC1, INTS1, AKT1, BRD2, PLXND1, MLLT1, MARK2, PRR12, CICP14, GNB1, UBR4, ADD1, MECP2, SCAF1, CNOT3, ARHGEF11, PRKACA, POM121, NCKAP5L, PHRF1,
TNPO2, ACAP3, TMEM259, RAI1, TNRC18, RXRA, KLF13, LAMP1, WDTC1, SRRM2, RALGDS, HNRNPUL1, PLCG1, NISCH, TLN1, PKD1P1, WDR81, SPTBN1, ARID1A, MGRN1, NDST1, TRAPPC10, NACC2, PIEZO1, SRCAP
